Organism: Homo sapiens
Source: Enrichr library Rare Diseases AutoRIF ARCHS4 Predictions
Set type: genes associated with a disease
Resource: https://amp.pharm.mssm.edu/geneshot/

Genes (200):
ABCC1, ABCD1, ACTN1, AMPD3, ANXA11, AP5B1, ARAP1, ARHGAP10, ARHGAP31, ARHGEF11, ARHGEF2, ATP13A3, BCL3, C1QC, C5AR1, CAST, CCR1, CCR5, CCRL2, CD14, CD163, CD44, CD68, CEBPB, CHAD,
CHMP4B, CHPF2, CHST11, CMKLR1, COL10A1, CREG1, CSF1R, CTDSP1, CTSA, CTSB, CTSD, CTSZ, CXCL16, CXCL3, CYFIP1, DMP1, DNASE1L1, DNM2, DRAM1, EFHD2, EHBP1L1, EHD1, EHD4, ELF4, ELL,
EMILIN2, ENG, FAM20C, FBRS, FCGRT, FLII, FMNL3, FNDC3B, FOSL2, FURIN, GAA, GAK, GM2A, GNAI2, GNS, GPR84, GRAMD1A, GRINA, GRN, H6PD, HCK, HELZ2, HEXB, ICAM1, IER3,
IFNGR2, IGF2R, IL10RA, IL13RA1, INF2, ISY1-RAB43, ITGAX, KCNQ1, KHNYN, LACTB, LAMP1, LASP1, LGALS9, LHFPL2, LILRB2, LILRB4, LRP1, LRP10, MAFK, MAN2B1, MAPKAPK2, MEPE, METRNL, MGAT1, MGAT4B,
MINK1, MMP14, MMP19, MMP9, MOB3C, MSC, MVP, MYH9, MYO1E, MYO9B, MYOF, NDST1, NFKB1, NFKB2, NIBAN2, NINJ1, NOTCH2, NPL, NUCB1, OGFR, OSCAR, PFKFB3, PI4K2A, PIK3R5, PILRA,
PIM3, PLAUR, PLEKHM2, PLEKHO2, PLXNB2, PLXND1, PML, PNPLA6, PPARD, PPP1R18, PRKCD, PSAP, PXDC1, RAB35, RAB5C, RAB7B, RAPGEF1, RELB, RIPK1, RNF19B, RXRA, SBNO2, SDF4, SEPTIN9, SIGLEC1,
SIGLEC9, SIRPA, SLC15A3, SLC16A3, SLC43A2, SNX9, SOCS3, SOD2, SPHK1, SPSB1, SQOR, SRC, SRXN1, STAB1, STAT6, SUSD6, TBC1D2, TBC1D2B, TCIRG1, TEP1, TFE3, TGFB1, TGOLN2, TICAM1, TLN1,
TLR2, TMBIM1, TMEM127, TNFAIP2, TNFRSF14, TNFRSF1A, TNFRSF1B, TNIP1, TNS3, TOM1, TPCN1, TPP1, TRIM25, TRIP10, TSPAN4, TYMP, UNC93B1, VASP, WDR1, WDR81, ZC3H12A, ZDHHC5, ZNF710, ZNFX1, ZYX

Set: Camurati-Engelmann disease
